Reduced glutathione synthetase level
Homo sapiens, Human Phenotype Ontology gene annotations

Reduced level of the enzyme glutathione synthetase, which catalyzes the last step in the synthesis of glutathione and a deficiency results in low levels of glutathione. Acidosis is due to reduced feedback inhibition of gamma-glutamyl cysteine synthetase in the gamma-glutamyl cycle, which ultimately leads to overproduction and accumulation of 5-oxoproline.

Identifier: HP:0003343
Synonyms: Glutathione synthetase deficiency
Parent terms: is a Abnormal circulating enzyme concentration or activity

Genes with this phenotype in their diseases (1):
- GSS (glutathione synthetase): glutathione synthetase deficiency with 5-oxoprolinuria (OMIM:266130); congenital nonspherocytic hemolytic anemia 6 (OMIM:231900, 6/6)
